GO term: positive regulation of mRNA splicing, via spliceosome
Species: Drosophila melanogaster
Database: Gene Ontology annotations
Description: Any process that activates or increases the rate or extent of mRNA splicing via a spliceosomal mechanism.
Identifier: GO:0048026
Synonyms: positive regulation of nuclear mRNA splicing, via spliceosome; up regulation of nuclear mRNA splicing, via spliceosome; up-regulation of nuclear mRNA splicing, via spliceosome; upregulation of nuclear mRNA splicing, via spliceosome
Parent terms: is a positive regulation of RNA splicing; is a regulation of mRNA splicing, via spliceosome; is a positive regulation of mRNA processing
Regulates: positively regulates mRNA splicing, via spliceosome
Aspect: biological process
Evidence codes: IBA biological aspect of ancestor

Genes annotated directly (3):
- Hrb27C (Heterogeneous nuclear ribonucleoprotein at 27C): involved in, IBA
- Hrb87F (Heterogeneous nuclear ribonucleoprotein at 87F): involved in, IBA
- Hrb98DE (Heterogeneous nuclear ribonucleoprotein at 98DE): involved in, IBA
